microRNA set: Mast2
Species: Mus musculus
Database: miEAA, miRTarBase mature

microRNAs (2):
mmu-miR-340-5p, mmu-let-7b-5p
